# maturation of 5.8S rRNA

Organism: Candida albicans SC5314
Source: Gene Ontology annotations
Aspect: biological process
Evidence codes: IBA biological aspect of ancestor

Any process involved in the maturation of a precursor 5.8S ribosomal RNA (rRNA) molecule into a mature 5.8S rRNA molecule.

Genes annotated directly: involved in, IBA (10):
- CAALFM_C107960WA (uncharacterized protein)
- CAALFM_C306160CA (uncharacterized protein)
- CAALFM_C306390WA (uncharacterized protein)
- CAALFM_C703400CA (ATP-dependent RNA helicase)
- CAALFM_CR07080WA (translation initiation factor 6)
- LAS1 (rRNA-processing protein)
- MAK16 (ribosome biosynthesis protein)
- NSA2
- RPF1 (rRNA-binding ribosome biosynthesis protein)
- RRP15 (Rrp15p)

Further genes annotated to more specific terms (19):
CAALFM_C101160CA CAALFM_C104040CA CAALFM_C106540CA CAALFM_C209160WA CAALFM_C302350WA CAALFM_C302840WA CAALFM_C403740WA CAALFM_C502070CA CAALFM_CR03200CA CAALFM_CR06450WA RCL1 RMP1 RPL37B RPP1 RPS21B RRP42 RRP6 RRS1 SPB1

Identifier: GO:0000460
Parent terms: is a rRNA processing
Child terms with annotated genes: maturation of 5.8S rRNA from tricistronic rRNA transcript (SSU-rRNA, 5.8S rRNA, LSU-rRNA) (19)
